Organism: Homo sapiens
Source: Harmonizome dataset DepMap CRISPR Gene Dependency
Set type: cell line
Association: gene-cell line associations by sensitivity of cell line to gene knockdown
Measurement: relative cell proliferation

Genes (625):
VCF1, ABCG5, PRKCD, ZDHHC12, OCIAD1, DIABLO, KIAA0319, CPA1, NLRP14, CCDC74A, CCDC71L, RSPH4A, SLC23A3, SYTL5, ANKRD6, NPBWR1, SFRP1, RUNX3, FTMT, TMEM62, DCD, LRIF1, AVEN, EIF4E3, TMEM145,
CCDC66, OR6C76, TENM1, EPDR1, MOGAT3, TMEM270, PVRIG, SAGE1, KRTAP19-2, PRAME, SOX6, PRUNE2, OPA3, TMEM70, CCNO, GPR142, DIS3L, NBN, MYSM1, IL2RB, SLC7A13, PTPRG, FITM1, CEP57, CCDC71,
PPIP5K1, ATP6V0E2, EDNRB, ZIK1, ATP7A, FSCN2, SKIC3, SSTR2, NCOA1, IQCF1, TFAP2A, LYPD2, CACNA1A, TMEM235, SLC5A7, USP38, MAP2K2, TNFSF18, ATP1B4, ZNF337, JPT1, C10orf105, JMY, DNAJC14, CYP46A1,
PLIN3, GDA, NDUFV3, SLC17A6, HBS1L, ALDOB, FAM178B, L2HGDH, PHLPP1, TET2, HTRA2, RBM12B, DNAH1, B3GNT9, MITD1, LGALS3BP, CCL28, OR13G1, ZP3, MAP3K1, KCNK12, FBXO22, OR1L1, TSPAN11, GNA13,
HDHD3, CRTC2, RBM23, SMCHD1, CTDSP2, CFAP410, C1QB, ALDH3A1, FAHD2A, PRRC2B, SLC67A2, PCBP4, PGBDF, FOXI2, MAST4, FUS, PANK2, ELL3, CPA2, OR2M4, GPR45, ATF7IP, TPST1, CYB5D1, BCL9,
CIMIP6, POU6F1, PCNT, ELSPBP1, CYP27A1, ADGRB3, PLIN5, AP4B1, KCTD2, C16orf46, SOWAHB, GLRX2, NAV2, MICALL1, DENND4B, PAFAH1B2, PM20D2, AIG1, CDK3, MFSD2B, CLEC4M, TTC39C, CTNNA1, BICC1, LACRT,
MAP2K1, AFMID, FGF1, MAD1L1, U2AF1L4, RNF207, TAPT1, FAM167A, BEAN1, BRAF, HOXC8, STRC, TMEM147, TRIM23, FBXL15, PPFIBP2, SLC35D1, FIGNL1, ZNF768, GMEB1, DLX1, TMEM213, ANTXR1, SIRT7, GALK1,
AHSA1, SCGB3A2, CCDC190, TICAM1, CAPN11, ALX4, SOCS6, DPP9, IL27, GPR149, CA7, CCDC191, TMEM216, ANKRD29, FOCAD, ANK3, RBM38, SRRM4, GALK2, MARCO, PIN1, COL11A1, NYAP1, RHBDF2, KLRB1,
SYNGR2, ATOSB, TMPO, PTPDC1, POLE4, RAPGEF1, TNRC6C, TJP3, COMMD8, PON2, C2CD4C, ADNP, ZNF185, C10orf53, IGHMBP2, FBXL8, EMC2, SLC17A4, CRB2, USP53, MPHOSPH6, UBE2O, ITGA6, SOX10, ANK1,
LMBR1L, FOXL2, RNF181, TMF1, RNASEH1, CNRIP1, USP17L13, CMYA5, STX10, DNAJC12, GRTP1, KRTAP10-3, CBY2, ZNF655, CCDC184, HGD, ADPGK, RAB17, SYNJ2BP, PPP1R37, ZFR, PHYHIP, PSMA8, CPLANE2, MAL,
ZSCAN18, PKHD1, DCUN1D5, SAC3D1, SLC15A3, FAM110D, MUC7, PROCA1, RMND1, COX7A2L, CKAP2L, OTUD7B, CYS1, CYP27B1, C19orf47, SULT1A1, CCS, TBX2, HRC, SIGLEC15, SLC18A3, BCDIN3D, CTSC, SELENOP, PTP4A1,
FUT2, CHAC1, PARP15, MYL2, ANXA2R, H2BC26, ELOA, RNASE13, DEFB126, HNRNPDL, TESPA1, CALCA, ELMOD3, OR4N5, S100Z, INSYN2A, C2orf68, LAMTOR5, TMPRSS11A, ATP12A, MAPK1, EMC6, CFDP1, PGM5, MKNK1,
ARL13B, THRAP3, ELFN2, CLEC7A, ZNF114, AP3M2, SYT10, UCHL1, ATRX, NAAA, AP1S3, PIP4K2B, OR5H14, ZDHHC22, SMG9, GSTA3, PLA2G4D, PRDM6, HNRNPLL, RBM5, RMND5A, SPNS1, CAMSAP1, CLDN7, AMN1,
KCNJ11, PDE6D, TPP2, TTLL4, TTLL7, ADIRF, PARL, DIDO1, PDF, CPNE2, MICOS13, ITGA9, ATP8A2, DPEP3, SLC6A9, ARSJ, KRTAP19-8, KAT6A, EPHX3, GGTLC1, C15orf40, PLPPR3, COPS9, STAT2, GATM,
SPG21, MACC1, PFKFB4, CLPB, BOLA3, KPLCE, SREK1, NID2, DHH, HCLS1, RNF111, GPRIN1, GLIPR1L1, PI15, FJX1, CLBA1, SLC38A10, METTL23, TRHDE, RBM15, NOMO1, CATSPERG, SPATA2, FAM219A, HS3ST3B1,
PHF21A, DRGX, UMOD, EDARADD, RAPGEF2, ZNF728, PLIN4, DEPDC1, MYDGF, SCARB2, MAGEA1, OSTF1, PI4K2A, H4C13, WIZ, CCDC6, KLC4, TPPP2, SORBS1, CAPNS1, CCDC88B, DCAF8L1, GALNT15, CIMIP2B, KHSRP,
TMEM242, PTPN5, GHITM, SLC25A4, DBP, BICDL1, BNIP3, POMGNT2, ZEB2, CRTC3, ERBB4, AQP3, PTPRZ1, CTIF, TCEAL1, ATP5IF1, PKP2, OR6A2, BNC2, STMN3, PPP2R2A, LMNB1, TCEANC2, FOXO3B, RMDN2,
TFR2, ZC3H12B, RPRD2, PAGR1, EMX1, PNRC1, HOXC11, DSCC1, SLC35A2, VPS39, CCDC137, SULT4A1, DHRS7, DCLK3, SLC35D2, SPANXN3, ZMPSTE24, AKAP19, NAF1, AKAP4, OR10T2, CCSER1, NCLN, GPRIN2, ZNF705B,
ATG4D, EIF2A, IGSF5, KIFBP, SULF1, FABP3, ZNF572, XTBD1, PRKCE, SUV39H1, OR2T35, FASTKD5, SIGLEC8, NEGR1, LRRC40, TREX1, PRR23C, KAT7, B9D1, ENPP5, TCF7L1, SLF2, ATF1, SLC25A1, TRIR,
WDPCP, PNPLA8, EPHA3, NKAPD1, YIPF2, LY6G5C, EIF4ENIF1, MIMS1, PXN, C19orf38, PRDM14, NFYA, GCNT4, PCDHGA8, POFUT4, SLC39A5, SIK1, SLCO1B1, MARCHF9, TSTD1, MS4A6E, CBLL1, MMGT1, UBE2Z, CRTAP,
SOX9, ALKBH6, ACOT6, POLE3, PATL1, SUCO, PRR14, ADGRL3, YTHDF2, PITX3, FAABTP, PCDH15, TMEM209, DHX57, SCAI, SERPINA3, MSI2, FGF12, NOTCH2, MFSD11, TMEM98, PDS5A, MDP1, IL11, CCDC22,
CPS1, ZC3H12A, OVCA2, REV3L, PRCC, NFATC4, GABRR2, TOR1AIP2, FANCM, GAS7, CCNY, IQCF5, CARD6, RBM6, PDCL, ABCC2, POGZ, CACNB1, CYSRT1, HOXB7, TLCD3B, EPHX4, DUSP13B, SETD9, SGSM3,
TEX22, TM4SF4, LRFN1, ASAH2, CBX3, ORAI2, BRWD1, SOCS1, DKK2, ERN2, GLRX3, KCNN2, RAB21, HYKK, RNASE7, CDS2, H3-5, TTC9C, ZNF93, IRGQ, AFAP1, ERO1A, SETD7, GRIN2C, MEAF6,
PPM1G, CYP2S1, ABHD15, SPHK1, IL1B, FGF5, TCEAL3, SNCG, HNRNPA2B1, BMERB1, HMGA2, DMRTA1, IL12RB2, E2F3, VWA5B2, ERCC6L, LCMT1, SEC62, AP1G2, KLK11, PRSS21, CHCHD3, CSH2, HSPA14, AJM1,
TSLIG3B, CITED1, DVL3, NDNF, PGM1, DLK2, HAX1, CLEC14A, HSPB7, NRG2, MYOT, MZT2A, TMEM208, SLC39A2, SHISA3, EXO1, TAF13, NDUFB11, PPL, H4C7, CFAP221, PRMT7, TMEM63B, SV2C, FBF1

Gene list: MM426
Melanoma cell line (Cancer Dependency Map)
Link: https://depmap.org/portal/cell_line/ACH-001570
